# REST (RE1 silencing transcription factor)

Organism: Homo sapiens
Source: ChEA3, GTEx co-expression library
Content: the 300 genes whose expression follows the factor's most closely across GTEx samples

Co-expressed genes (300):
GDI1, TTBK1, ATP6V0A1, VAMP2, ADGRB3, REEP2, MAPRE3, CRMP1, CELF4, ACTL6B, KNDC1, PPP2R5B, STMN3, AQR, CPT1C, APBB1, SCAMP5, TERF2IP, ARHGAP44, MAPT, GDAP1L1, FBXO44, ATP6V0E2, SLC30A6, CDIP1,
AGAP3, AP3B2, RIPPLY2, LRRC4B, TMEM59L, CAMTA1, TCEAL2, SCAF11, JPH4, SV2A, NOVA2, PRR36, NYAP1, UNC13A, RUNDC3A, KIF1A, SYT3, MAPK8IP2, RALYL, TCEAL6, KCNQ2, CELF3, LHFPL4, SLC22A17, BEX2,
DLG4, MYT1L, ADD2, TAGLN3, FRRS1L, CEND1, MAP1LC3A, ADGRL1, BRSK1, LMTK3, GRIA2, ANK2, GPR162, FAM171A2, PRRT1, KIAA0319, SNAP25-AS1, CACNA1B, GDAP1, FCF1, ABHD14A, RPS6KL1, TMEM179, ATCAY, FBLL1,
FAM219A, ZNF264, APBA2, BRINP1, CACNG7, SVOP, FAIM2, PDZD4, SNAP91, SPOCK2, FAM131A, APC2, SCN3A, MAPK11, SLC7A14, INA, RHBDD1, HMGCLL1, DUSP8, KLC1, FPGT, CALM1, SYP, NAP1L2, PDZD7,
HEATR1, WBP2, CTXN2, CHRNB2, PODXL2, GNAO1, ASTN1, SPTBN4, SCN2B, ZMYM1, SMIM18, C2CD2L, POU6F1, RTN1, NALF1, CELF5, GABBR1, RNFT2, KCNJ9, VIRMA, JAKMIP2, TSPAN7, CAMK2B, NECAP1, CDK5R2,
TMEM25, IQSEC3, SEPTIN3, ATP2B3, APBA1, CPNE6, DYNC1I1, TNK2, GRIN1, MAGEE1, KBTBD11, PABPC1L2A, B4GALNT4, SLC6A17, CASKIN1, CLIP3, PHYHIP, BSN, RAB3A, MAP6, UNC79, CA11, BEX4, GRIPAP1, DNM3,
SAMD14, SERGEF, BEX5, RHBDL1, PIANP, GABRB3, PPP1R3F, GNG3, RGS7, KRT222, B4GALNT1, SYT11, ACTL6A, PURG, SLC12A5, CRTC1, IGSF8, ATP8A2, UNC80, NDRG4, STX1B, TTC7B, BTBD7, AP3M1, PNMA8A,
LRRTM2, KIAA0513, IQSEC2, CDK12, PRPF40A, CLASP2, DENND6B, KLC2, UNC5A, GOLGA7B, LZTS3, STXBP1, GNAZ, MTMR7, PWAR6, ASXL2, DNM1, LSAMP, LRRTM3, FBXO41, USP11, NOL4, EFR3B, LINC00641, GABRG2,
FAM241B, CORO2B, PRKCZ, PABPC1L2B, B4GAT1, CADM2, SYN1, BEX1, CLSTN3, FSD1, CCDC184, KIF3C, ATP6V1G2, NAPB, LINC01284, CYP20A1, AAK1, TRIM46, OPCML, SULT4A1, TMEM240, DPYSL2, ARK2C, PRKACB, C14orf132,
CADPS, ATP13A2, VSTM2B, HPCAL4, SYNGR3, CNKSR2, SCG3, AMER3, MAPK10, ANKRD34C-AS1, WDR17, KIF5C, CPLX1, NAT14, AGAP2, PREPL, SYNCRIP, SLC35F3, ATP2B2, CYFIP2, CAMTA2, ASIC2, ACSL6, SNPH, LINC01574,
TCEAL5, KCNIP4, SYT13, MAGEE2, BEGAIN, CDH10, AMPH, GRIA4, GPR158, VANGL1, NAP1L3, ELAVL3, ASIC1, JPH3, PACSIN1, PBRM1, SEZ6L2, WAPL, TRIM9, FAM131B, INPP5F, GPRIN1, LGI1, LINC01750, BEND6,
SEZ6L, NRSN2, MAP7D2, PRRT3, ZNF845, SGSM1, PGBD5, CLVS1, P4HTM, ATP9A, GPR61, ZNF765, CAMK2N2, TCEAL7, RAB39B, GPM6A, MAPK9, NRSN1, SALL2, CDK5R1, AMIGO1, ZDHHC22, MANEAL, GPRASP3, CCDC106
